Organism: Saccharomyces cerevisiae S288C
Source: Alliance of Genome Resources disease annotations
Evidence codes: IEA electronic annotation

Associated genes (1):
- SLP1 (Slp1p): implicated via orthology, IEA based on Suco (Mmu)

Disease: osteogenesis imperfecta type 5
An osteogenesis imperfecta that has material basis in mutation in the IFITM5 gene on chromosome 11p15.
Identifier: DOID:0110344
Synonyms: IFITM5-RELATED CONDITION; OI5; OI, TYPE V; osteogenesis imperfecta type V
Parent terms: is a autosomal dominant disease; is a osteogenesis imperfecta
